Organism: Homo sapiens
Source: Gene Ontology annotations
Aspect: biological process
Evidence codes: IBA biological aspect of ancestor; IDA direct assay; IEA electronic annotation; ISS sequence or structural similarity; NAS non-traceable author statement; TAS traceable author statement

Genes annotated directly (33):
- DMC1 (DNA meiotic recombinase 1): involved in, TAS PMID:8602360
- CDK2 (cyclin dependent kinase 2): involved in, TAS PMID:19238148
- PSMA6 (proteasome 20S subunit alpha 6): involved in, NAS PMID:23706739
- RAD54L (RAD54 like): involved in, TAS PMID:8805304
- PSMA2 (proteasome 20S subunit alpha 2): involved in, NAS PMID:23706739
- PSMB7 (proteasome 20S subunit beta 7): involved in, NAS PMID:23706739
- PSMB5 (proteasome 20S subunit beta 5): involved in, NAS PMID:23706739
- SMC1A (structural maintenance of chromosomes 1A): involved in, ISS
- TOP3A (DNA topoisomerase III alpha): involved in, TAS PMID:8622991
- PSMB1 (proteasome 20S subunit beta 1): involved in, NAS PMID:23706739
- FKBP6 (FKBP prolyl isomerase family member 6 (inactive)): involved in, ISS; IEA
- PLD6 (phospholipase D family member 6): involved in, ISS; IBA; IEA
- PSMB6 (proteasome 20S subunit beta 6): involved in, NAS PMID:23706739
- XRCC2 (X-ray repair cross complementing 2): involved in, TAS PMID:9628903
- PSMB4 (proteasome 20S subunit beta 4): involved in, NAS PMID:23706739
- HORMAD1 (HORMA domain containing 1): involved in, ISS; IEA
- SMC3 (structural maintenance of chromosomes 3): involved in, IDA PMID:12498344; IEA
- PSMB2 (proteasome 20S subunit beta 2): involved in, NAS PMID:23706739
- MEIOSIN (meiosis initiator): involved in, ISS
- ZFP42 (ZFP42 zinc finger protein): involved in, NAS PMID:18281244
- PSMA8 (proteasome 20S subunit alpha 8): involved in, NAS PMID:23706739; ISS; IEA
- REC8 (REC8 meiotic cohesin complex component): involved in, TAS PMID:10207075
- PSMB3 (proteasome 20S subunit beta 3): involved in, NAS PMID:23706739
- PSMA3 (proteasome 20S subunit alpha 3): involved in, NAS PMID:23706739
- DUSP13B (dual specificity phosphatase 13B): involved in, TAS PMID:10585869
- BOLL (boule RNA binding protein): acts upstream of or within, IDA PMID:12499397 | involved in, IEA
- PSMA1 (proteasome 20S subunit alpha 1): involved in, NAS PMID:23706739
- PSMA4 (proteasome 20S subunit alpha 4): involved in, NAS PMID:23706739
- ZW10 (zw10 kinetochore protein): involved in, TAS PMID:9298984
- RAD51 (RAD51 recombinase): involved in, ISS
- PSMA5 (proteasome 20S subunit alpha 5): involved in, NAS PMID:23706739
- STRA8 (stimulated by retinoic acid 8): involved in, IEA; ISS; IBA
- HORMAD2 (HORMA domain containing 2): involved in, ISS; IEA

Genes annotated directly: involved in, IEA (7):
- AURKA (aurora kinase A)
- PMS2 (PMS1 homolog 2, mismatch repair system component)
- TEX11 (testis expressed 11)
- NUMA1 (nuclear mitotic apparatus protein 1)
- STAG3 (STAG3 cohesin complex component)
- C14orf39 (chromosome 14 open reading frame 39)
- MEIOC (meiosis specific with coiled-coil domain)

Genes annotated directly: involved in, IBA (13):
- PKMYT1 (protein kinase, membrane associated tyrosine/threonine 1)
- FAM9A (family with sequence similarity 9 member A)
- TUBGCP6 (tubulin gamma complex component 6)
- FAM9B (family with sequence similarity 9 member B)
- FAM9C (family with sequence similarity 9 member C)
- SYCP3 (synaptonemal complex protein 3)
- RPA1 (replication protein A1)
- TUBGCP2 (tubulin gamma complex component 2)
- MKI67 (marker of proliferation Ki-67)
- CDCA2
- TUBGCP4 (tubulin gamma complex component 4)
- TUBGCP5 (tubulin gamma complex component 5)
- TUBGCP3 (tubulin gamma complex component 3)

Complexes and other annotated entities (1):
- 20S spermatoproteasome complex: involved in, NAS PMID:23706739

Further genes annotated to more specific terms (161):
ANKLE1, ANKRD31, ASZ1, ATM, BAG6, BRCA2, BRDT, BRIP1, BRME1, BTBD18, C1orf146, CATSPERZ, CCNA1, CCNB1IP1, CDC20, CENPS, CENPX, CHFR, CNTD1, CYP26B1, DCAF13, DDB1, DDX4, DNMT3L, EDN1,
EDNRA, EME1, EME2, ERCC4, EREG, ESPL1, FANCD2, FANCM, FBXO47, FIGNL1, FIRRM, FMN2, FOXJ2, FOXJ3, GOLGA2, GSK3B, HFM1, HSF2BP, HSF5, HSPA2, HUS1, HUS1B, IHO1, INCENP, ING2,
KASH5, KATNAL2, KCTD19, KLHDC3, KNL1, LSM14B, M1AP, MAEL, MAJIN, MARF1, MEI1, MEI4, MEIKIN, MEIOB, MLH1, MLH3, MND1, MOS, MOV10L1, MRE11, MSH4, MSH5, MSH6, MUS81, MYBL1,
NCAPD2, NCAPD3, NCAPH, NCAPH2, NDC80, NPPC, NPR2, NUF2, ORC4, P3H4, PRDM9, PSMC3IP, PTEN, PTTG1, PTTG2, PTTG3P, RAB24, RAD1, RAD21, RAD50, RAD51B, RAD51C, RAD51D, RAD54B, RBM46,
REC114, RMI1, RNF212, RNF212B, RPL10L, SFR1, SGO1, SGO2, SHCBP1L, SHOC1, SIRT7, SKA1, SKA2, SKA3, SKP1, SLC25A31, SLC2A8, SLX4, SMC4, SPATA22, SPDYA, SPIDR, SPIRE1, SPIRE2, SPO11,
SUN1, SWI5, SYCE1, SYCE1L, SYCE2, SYCE3, SYCP1, SYCP2, TAF1L, TDRD12, TDRD9, TDRKH, TERB1, TERB2, TESMIN, TEX12, TEX14, TEX15, TEX19, TOP2A, TOP2B, TOP6BL, TRIM75, TRIP13, TTK,
TUBB8, TUBG1, TUBG2, UBR2, WASHC5, WEE2, ZCWPW1, ZNF541, ZSCAN21, ZSWIM7, ZWINT

GO term: meiotic cell cycle
Progression through the phases of the meiotic cell cycle, in which canonically a cell replicates to produce four offspring with half the chromosomal content of the progenitor cell via two nuclear divisions.
Identifier: GO:0051321
Parent terms: is a cell cycle; is a reproductive process; part of sexual reproduction
Child terms with annotated genes: meiotic cell cycle process (174)
